Organism: Drosophila melanogaster
Source: FlyEnrichr library GO Biological Process 2018
Set type: genes annotated to a Gene Ontology biological process

Genes (56):
Acat1, AcCoAS, Acsf2, Acsf3, Acsl, Acsx1L, Acsx1R, Acsx2, Acsx3, Acsx4, ATPCL, Baldspot, beg, bgm, bond, CDase, CG16904, CG17821, CG17999, CG18609, CG30008, CG31141, CG31522, CG31523, CG33110,
CG3961, CG4563, CG4830, CG5326, CG5568, CG6178, CG6432, CG6660, CG8534, CG8834, CG9458, CG9459, CG9993, e, Elo68alpha, Elo68beta, eloF, Elovl7, FASN2, Fatp1, Fatp2, Fatp3, hll, Hydr1, Hydr2,
Las, ND-ACP, Pex3, Sc2, sit, SREBP

Gene list: fatty acid biosynthetic process (GO:0006633)
